Organism: Homo sapiens
Source: DSigDB
Evidence: kinase inhibitor profiling, GSK panel

Targets (3):
- EGFR (epidermal growth factor receptor): 12.17% of control activity at 0.1uM; 6.6% of control activity at 1uM; 12.69% of control activity at 1uM
- ERBB4 (erb-b2 receptor tyrosine kinase 4): 8.9% of control activity at 0.1uM; 5.4% of control activity at 1uM
- ERBB2 (erb-b2 receptor tyrosine kinase 2): 13.38% of control activity at 1uM

Compound: GW282974X
